# GO0008283 cell proliferation

Organism: Mus musculus
Source: miEAA, miRWalk GO mature

microRNAs (59):
- mmu-miR-124-3p
- mmu-miR-182-5p
- mmu-miR-7b-5p
- mmu-miR-296-5p
- mmu-miR-106b-5p
- mmu-miR-301b-3p
- mmu-miR-122-5p
- mmu-miR-324-3p
- mmu-miR-19b-3p
- mmu-miR-34b-5p
- mmu-miR-340-5p
- mmu-miR-449a-5p
- mmu-miR-190a-5p
- mmu-miR-470-5p
- mmu-miR-425-5p
- mmu-miR-134-5p
- mmu-miR-206-3p
- mmu-miR-1a-3p
- mmu-miR-133a-3p
- mmu-miR-23b-3p
- mmu-miR-20b-5p
- mmu-miR-223-3p
- mmu-miR-17-5p
- mmu-miR-297a-5p
- mmu-miR-30e-5p
- mmu-miR-30a-5p
- mmu-miR-149-5p
- mmu-miR-29b-3p
- mmu-miR-200a-3p
- mmu-miR-541-5p
- mmu-miR-20a-5p
- mmu-miR-181a-1-3p
- mmu-miR-18a-5p
- mmu-miR-9-5p
- mmu-miR-503-5p
- mmu-miR-136-5p
- mmu-miR-181a-5p
- mmu-miR-15a-5p
- mmu-miR-758-3p
- mmu-miR-93-5p
- mmu-mir-483
- mmu-miR-34a-5p
- mmu-miR-141-3p
- mmu-miR-155-5p
- mmu-miR-16-5p
- mmu-miR-497a-5p
- mmu-miR-362-5p
- mmu-miR-125b-5p
- mmu-miR-106a-5p
- mmu-miR-27b-3p
- mmu-miR-150-5p
- mmu-miR-210-3p
- mmu-miR-195a-5p
- mmu-miR-26a-5p
- mmu-miR-351-5p
- mmu-miR-24-3p
- mmu-let-7b-5p
- mmu-miR-34c-5p
- mmu-miR-298-5p
